Disease: echinococcosis
Species: Rattus norvegicus
Database: Rat Genome Database disease ontology annotations
Description: A parasitic helminthiasis infectious disease that involves parasitic infection of humans and domestic animals caused by the larval stages of tapeworms of the genus Echinococcus in the liver, lungs, spleen, brain, heart and kidneys.
Identifier: DOID:1496
Synonyms: echinococcal disease; echinococcoses; Hydatid Cyst; Hydatid Cysts; hydatid disease; Hydatidoses
Parent terms: is a parasitic helminthiasis infectious disease; is a Cestode Infections
Child terms with annotated genes: alveolar echinococcosis (5); cystic echinococcosis (6); Hepatic Echinococcosis (7)
Evidence codes: ISO sequence orthology

Genes annotated directly (5):
- Tf (transferrin): ISO from CTD PMID:24270252
- Abo (ABO, alpha 1-3-N-acetylgalactosaminyltransferase and alpha 1-3-galactosyltransferase): ISO PMID:2142987
- Il5 (interleukin 5): ISO PMID:21912714
- Alb (albumin): ISO from CTD PMID:24270252
- Hbb-b1 (hemoglobin, beta adult major chain): ISO from CTD PMID:24270252

Further genes annotated to more specific terms (10):
- Hba-a2 (hemoglobin alpha, adult chain 2)
- Igf2 (insulin-like growth factor 2)
- Tlr2 (toll-like receptor 2)
- Tlr4 (toll-like receptor 4)
- RT1-Bb (RT1 class II, locus Bb)
- Cd274 (CD274 molecule)
- RT1-Db1 (RT1 class II, locus Db1)
- Pdcd1 (programmed cell death 1)
- Il4 (interleukin 4)
- Timd4 (T-cell immunoglobulin and mucin domain containing 4)
